lymphatic malformation 9
Homo sapiens, GenCC gene-disease validity submissions

Identifier: MONDO:0030270

Genes (1):
- CELSR1 (cadherin EGF LAG seven-pass G-type receptor 1): strong (autosomal dominant, Labcorp Genetics (formerly Invitae)) PMID:26855770 PMID:31215153
